L-glucuronate reductase activity
Drosophila melanogaster, Gene Ontology annotations

Catalysis of the reaction: L-gulonate + NADP+ = D-glucuronate + H+ + NADPH.

Identifier: GO:0047939
Synonyms: glucuronate reductase activity
Parent terms: is a oxidoreductase activity, acting on the CH-OH group of donors, NAD or NADP as acceptor
Aspect: molecular function
Evidence codes: ISS sequence or structural similarity

Genes annotated directly (1):
- Akr1B (Aldo-keto reductase 1B): enables, ISS
